WNK2 (WNK lysine deficient protein kinase 2)
Homo sapiens, KEA3, PhosphoSitePlus 2021 library

Content: substrates from PhosphoSitePlus

Substrates (2):
STK39, WNK1
